# MP_ATRIAL_SEPTAL_DEFECT

Organism: Mus musculus
Source: MSigDB 2026.2.Mm, Mammalian Phenotype Ontology

abnormal communications between the two upper chambers of the heart, including such defects in any or all of the ostium primum, ostium secundum, sinus venosus, and coronary sinus regions

Members (86):
Jag1 Flna Bmp4 Chtop Ift88 Nipbl Pitx2 Pcnt Foxh1 Anks6 Ccn1 Ep300 Crebbp Pkd2 Cntrl Acvr2b Dnah5 Ift27 Cited2 Dync2h1 Frem2 Pdzk1 Nos3 Dand5 Epha3
Mgrn1 Adam19 Nkx2-5 Rpgrip1l Robo1 Ptpn11 Nsd2 Zic2 Dnah11 Atp2a2 Ccdc39 Fgf15 Drc1 Nodal Lefty1 Zic3 Cers1 Ntf3 Plagl1 Tll1 Srsf10 Gja5 Pds5a Pds5b Megf8
Ryr1 Sos1 B9d2 Dhrs3 Plxnd1 Ate1 Tbx5 Cep290 Fbln1 Cfap53 Gata4 Tgfb2 Klf3 Ltbp1 Kat6a Prickle1 Cplane1 Pcsk5 Osr1 Cc2d2a Pkd1 Sh3pxd2a Sema3d Zfpm2 Cplane2
Hey2 Sirt1 Ackr3 Pcsk6 Ntrk3 Cybb Ift74 Setd5 Baz1b Cfc1 Nr1d2

Exact source: MP:0010403
